Fnr iModulon
Escherichia coli K-12 MG1655, iModulonDB, dataset precise278

Regulator: Fnr
Function: Anaerobic response
Category: Energy Metabolism
Overlap with the known regulon: precision 85%, recall 8%
Method: independent component analysis of an RNA expression compendium
Expression variance explained: 0.00%

Member genes:
- dcuC (b0621): anaerobic C4-dicarboxylate transporter DcuC [Inorganic ion transport and metabolism]
- abrB (b0715): putative regulator [Function unknown]
- bssR (b0836): regulator of biofilm formation [Function unknown]
- dmsA (b0894): dimethyl sulfoxide reductase subunit A [Energy production and conversion]
- focA (b0904): formate channel FocA [Inorganic ion transport and metabolism]
- ycbJ (b0919): putative phosphotransferase YcbJ [Function unknown]
- narK (b1223): nitrate:nitrite antiporter NarK [Inorganic ion transport and metabolism]
- narG (b1224): nitrate reductase A subunit alpha [Energy production and conversion]
- ompW (b1256): outer membrane protein W [Cell wall/membrane/envelope biogenesis]
- fdnG (b1474): formate dehydrogenase N subunit alpha [Energy production and conversion]
- ydfZ (b1541): putative selenoprotein YdfZ [Function unknown]
- ynfE (b1587): putative selenate reductase YnfE [Energy production and conversion]
- ynfK (b1593): putative dethiobiotin synthetase [Coenzyme transport and metabolism]
- ydjX (b1750): DedA family protein YdjX [Function unknown]
- ydjY (b1751): 4Fe-4S ferredoxin-type domain-containing protein YdjY
- ynjE (b1757): molybdopterin synthase sulfurtransferase [Cell wall/membrane/envelope biogenesis]
- cdgI (b1785): putative c-di-GMP binding protein CdgI [Signal transduction mechanisms]
- yecH (b1906): DUF2492 domain-containing protein YecH [Function unknown]
- napD (b2207): NapA signal peptide-binding chaperone NapD [Inorganic ion transport and metabolism]
- napF (b2208): ferredoxin-type protein [Energy production and conversion]
- yfcC (b2298): putative transporter YfcC [Function unknown]
- iscR (b2531): DNA-binding transcriptional dual regulator IscR [Transcription]
- grcA (b2579): stress-induced alternate pyruvate formate-lyase subunit [Function unknown]
- hypB (b2727): hydrogenase isoenzymes nickel incorporation protein HypB [Transcription]
- hybO (b2997): hydrogenase 2 small subunit [Energy production and conversion]
- ttdR (b3060): DNA-binding transcriptional activator Dan [Transcription]
- yhbU (b3158): putative peptidase YhbU [Post-translational modification, protein turnover,and chaperones]
- yhbV (b3159): putative peptidase YhbV [Post-translational modification, protein turnover,and chaperones]
- yhcC (b3211): radical SAM family oxidoreductase YhcC [Function unknown]
- nirB (b3365): nitrite reductase catalytic subunit NirB [Energy production and conversion]
- nirD (b3366): nitrite reductase subunit NirD [Inorganic ion transport and metabolism]
- feoA (b3408): ferrous iron transport protein A [Inorganic ion transport and metabolism]
- feoB (b3409): Fe(2(+)) transporter FeoB [Inorganic ion transport and metabolism]
- nikA (b3476): Ni(2(+)) ABC transporter periplasmic binding protein [Amino acid transport and metabolism]
- nikB (b3477): Ni(2(+)) ABC transporter membrane subunit NikB [Inorganic ion transport and metabolism]
- aspA (b4139): aspartate ammonia-lyase [Amino acid transport and metabolism]
- frdA (b4154): fumarate reductase flavoprotein subunit [Energy production and conversion]
- nrdD (b4238): anaerobic ribonucleoside-triphosphate reductase [Nucleotide transport and metabolism]
- yjjI (b4380): DUF3029 domain-containing protein YjjI [Nucleotide transport and metabolism]
- yoeA_1 (b4582_1)
